# Hsp70 protein binding

Organism: Candida dubliniensis CD36
Source: Gene Ontology annotations
Aspect: molecular function
Evidence codes: IEA electronic annotation

Binding to a Hsp70 protein, heat shock proteins around 70kDa in size.

Genes annotated directly: enables, IEA (5):
- CD36_34010 (uncharacterized protein)
- CD36_50380 (uncharacterized protein)
- CD36_61570 (uncharacterized protein)
- YDJ1 (type I HSP40 co-chaperone)
- ZUO1 (zuotin)

Identifier: GO:0030544
Parent terms: is a heat shock protein binding; is a protein-folding chaperone binding
